GO term: CAAX-box protein processing
Species: Bos taurus
Database: Gene Ontology annotations
Description: The second process in a series of specific posttranslational modifications to the CAAX box region of CAAX box proteins, in which the last three amino acids of the protein (AAX) are removed by proteolysis.
Identifier: GO:0071586
Parent terms: is a protein processing; part of CAAX-box protein maturation
Aspect: biological process
Evidence codes: IBA biological aspect of ancestor; IEA electronic annotation; ISS sequence or structural similarity

Genes annotated directly (2):
- ZMPSTE24 (zinc metallopeptidase STE24): involved in, IEA; IBA
- RCE1 (Ras converting CAAX endopeptidase 1): involved in, IEA; ISS; IBA
